Organism: Homo sapiens
Source: miEAA, GO Annotations indirect mature

microRNAs (130):
hsa-miR-1-3p hsa-miR-103a-3p hsa-miR-1199-5p hsa-miR-1227-3p hsa-miR-1234-3p hsa-miR-1273h-5p hsa-miR-1285-3p hsa-miR-134-3p hsa-miR-141-5p hsa-miR-149-3p hsa-miR-15a-5p hsa-miR-15b-5p hsa-miR-16-5p hsa-miR-186-5p hsa-miR-192-5p hsa-miR-195-5p hsa-miR-196a-3p hsa-miR-2114-3p hsa-miR-214-5p hsa-miR-215-5p hsa-miR-221-3p hsa-miR-2278 hsa-miR-24-3p hsa-miR-26b-5p hsa-miR-299-3p
hsa-miR-30b-3p hsa-miR-30c-1-3p hsa-miR-30c-2-3p hsa-miR-3122 hsa-miR-3162-3p hsa-miR-3187-3p hsa-miR-3187-5p hsa-miR-3199 hsa-miR-335-5p hsa-miR-3529-5p hsa-miR-3658 hsa-miR-3665 hsa-miR-3671 hsa-miR-3689a-3p hsa-miR-3689b-3p hsa-miR-3689c hsa-miR-378a-5p hsa-miR-379-5p hsa-miR-3912-5p hsa-miR-3913-5p hsa-miR-3924 hsa-miR-3929 hsa-miR-3942-5p hsa-miR-423-5p hsa-miR-424-5p
hsa-miR-4267 hsa-miR-4271 hsa-miR-4284 hsa-miR-4293 hsa-miR-4451 hsa-miR-4464 hsa-miR-4478 hsa-miR-4485-3p hsa-miR-4491 hsa-miR-450a-1-3p hsa-miR-4524a-5p hsa-miR-4524b-5p hsa-miR-4529-5p hsa-miR-455-5p hsa-miR-4650-3p hsa-miR-4652-5p hsa-miR-4657 hsa-miR-4661-5p hsa-miR-4666a-5p hsa-miR-4691-5p hsa-miR-4703-5p hsa-miR-4725-3p hsa-miR-4728-5p hsa-miR-4740-5p hsa-miR-4748
hsa-miR-497-5p hsa-miR-5003-5p hsa-miR-503-5p hsa-miR-5087 hsa-miR-5189-5p hsa-miR-5580-3p hsa-miR-562 hsa-miR-5690 hsa-miR-5697 hsa-miR-589-3p hsa-miR-607 hsa-miR-612 hsa-miR-622 hsa-miR-627-3p hsa-miR-629-3p hsa-miR-646 hsa-miR-6507-5p hsa-miR-6513-5p hsa-miR-6514-3p hsa-miR-657 hsa-miR-661 hsa-miR-663b hsa-miR-6719-3p hsa-miR-6749-3p hsa-miR-6751-3p
hsa-miR-6779-5p hsa-miR-6780a-5p hsa-miR-6780b-5p hsa-miR-6785-5p hsa-miR-6788-5p hsa-miR-6792-3p hsa-miR-6799-5p hsa-miR-6811-3p hsa-miR-6823-3p hsa-miR-6826-5p hsa-miR-6838-5p hsa-miR-6857-3p hsa-miR-6860 hsa-miR-6873-5p hsa-miR-6883-5p hsa-miR-7106-5p hsa-miR-7107-5p hsa-miR-7108-5p hsa-miR-7114-5p hsa-miR-744-5p hsa-miR-7977 hsa-miR-8052 hsa-miR-8068 hsa-miR-8088 hsa-miR-877-3p
hsa-miR-887-3p hsa-miR-887-5p hsa-miR-9-5p hsa-miR-93-5p hsa-miR-939-3p

microRNA set: male meiotic nuclear division (GO:0007140)
